RNA import into mitochondrion
Homo sapiens, Gene Ontology annotations

The process in which a rRNA, ribosomal ribonucleic acid, is transported from the cytosol into the mitochondrial matrix.

Identifier: GO:0035927
Parent terms: is a RNA transport; is a transmembrane transport
Child terms with annotated genes: tRNA import into mitochondrion (2); rRNA import into mitochondrion (3)
Aspect: biological process
Evidence codes: IDA direct assay

Genes annotated directly (1):
- PNPT1 (polyribonucleotide nucleotidyltransferase 1): involved in, IDA PMID:20691904

Further genes annotated to more specific terms (4):
- TOMM20L (translocase of outer mitochondrial membrane 20 like)
- MRPL18 (mitochondrial ribosomal protein L18)
- TST (thiosulfate sulfurtransferase)
- TOMM20 (translocase of outer mitochondrial membrane 20)
